Organism: Homo sapiens
Source: Enrichr library Rummagene transcription factors
Set type: gene sets mined from supplementary tables of open-access papers
Resource: https://rummagene.com/

Genes (95):
- LRRC43 (leucine rich repeat containing 43)
- PYGL (glycogen phosphorylase L)
- CACNA2D3 (calcium voltage-gated channel auxiliary subunit alpha2delta 3)
- MUC3B (mucin 3B, cell surface associated)
- PHF7 (PHD finger protein 7)
- ASAP2 (ArfGAP with SH3 domain, ankyrin repeat and PH domain 2)
- MNDA (myeloid cell nuclear differentiation antigen)
- MC5R (melanocortin 5 receptor)
- OR5H15 (olfactory receptor family 5 subfamily H member 15)
- CLCA1 (chloride channel accessory 1)
- CEP57L1 (centrosomal protein 57 like 1)
- SKOR2 (SKI family transcriptional corepressor 2)
- SLC4A10 (solute carrier family 4 member 10)
- POLR2B (RNA polymerase II subunit B)
- EPN1 (epsin 1)
- HFM1 (helicase for meiosis 1)
- ZNF354A (zinc finger protein 354A)
- SERPINE3 (serpin family E member 3)
- H1-4 (H1.4 linker histone, cluster member)
- IL1RAP (interleukin 1 receptor accessory protein)
- ASPA (aspartoacylase)
- LYZL1 (lysozyme like 1)
- FRY (FRY microtubule binding protein)
- NUP210L (nucleoporin 210 like)
- OR5H1 (olfactory receptor family 5 subfamily H member 1)
- SLC2A14 (solute carrier family 2 member 14)
- RYR3 (ryanodine receptor 3)
- SLC36A2 (solute carrier family 36 member 2)
- DHX58 (DExH-box helicase 58)
- SPTBN5 (spectrin beta, non-erythrocytic 5)
- PHKB (phosphorylase kinase regulatory subunit beta)
- IRF2BP1 (interferon regulatory factor 2 binding protein 1)
- YME1L1 (YME1 like 1 ATPase)
- PCDHB5 (protocadherin beta 5)
- ASH1L (ASH1 like histone lysine methyltransferase)
- WHRN (whirlin)
- CDC23 (cell division cycle 23)
- APLP1 (amyloid beta precursor like protein 1)
- LYZL2 (lysozyme like 2)
- CLRN1 (clarin 1)
- MUC3A (mucin 3A, cell surface associated)
- SPHKAP (SPHK1 interactor, AKAP domain containing)
- CDC42BPB (CDC42 binding protein kinase beta)
- TRPS1 (transcriptional repressor GATA binding 1)
- ATG13 (autophagy related 13)
- GALNT2 (polypeptide N-acetylgalactosaminyltransferase 2)
- SLC30A5 (solute carrier family 30 member 5)
- KCTD5 (potassium channel tetramerization domain containing 5)
- CENPN (centromere protein N)
- AR (androgen receptor)
- CPLANE2 (ciliogenesis and planar polarity effector complex subunit 2)
- AP1M2 (adaptor related protein complex 1 subunit mu 2)
- SETD4 (SET domain containing 4)
- ANGPTL7 (angiopoietin like 7)
- ZDHHC15 (zDHHC palmitoyltransferase 15)
- VOPP1 (VOPP1 WW domain binding protein)
- OR5H2 (olfactory receptor family 5 subfamily H member 2)
- DUOXA1 (dual oxidase maturation factor 1)
- OR5H8 (olfactory receptor family 5 subfamily H member 8 (gene/pseudogene))
- WDR36 (WD repeat domain 36)
- ZNF786 (zinc finger protein 786)
- CPNE1 (copine 1)
- PDIA6 (protein disulfide isomerase family A member 6)
- DHX8 (DEAH-box helicase 8)
- OR4A15 (olfactory receptor family 4 subfamily A member 15)
- B3GALT6 (beta-1,3-galactosyltransferase 6)
- TTN (titin)
- RASGRF1 (Ras protein specific guanine nucleotide releasing factor 1)
- ERLN (endoregulin)
- PLXNA4 (plexin A4)
- RGMB (repulsive guidance molecule BMP co-receptor b)
- ZNF777 (zinc finger protein 777)
- MAP3K11 (mitogen-activated protein kinase kinase kinase 11)
- ZNF512 (zinc finger protein 512)
- CTNNB1 (catenin beta 1)
- PYHIN1 (pyrin and HIN domain family member 1)
- PTPN5 (protein tyrosine phosphatase non-receptor type 5)
- ACAD10 (acyl-CoA dehydrogenase family member 10)
- ANKHD1 (ankyrin repeat and KH domain containing 1)
- MED8 (mediator complex subunit 8)
- SLC2A3 (solute carrier family 2 member 3)
- RBIS (ribosomal biogenesis factor)
- TP53 (tumor protein p53)
- MMP9 (matrix metallopeptidase 9)
- ANKHD1-EIF4EBP3 (ANKHD1-EIF4EBP3 readthrough)
- COL7A1 (collagen type VII alpha 1 chain)
- BCOR (BCL6 corepressor)
- OSTF1 (osteoclast stimulating factor 1)
- XYLT2 (xylosyltransferase 2)
- TRAPPC8 (trafficking protein particle complex subunit 8)
- ZSCAN22 (zinc finger and SCAN domain containing 22)
- TSNAXIP1 (translin associated factor X interacting protein 1)
- PIK3R4 (phosphoinositide-3-kinase regulatory subunit 4)
- ARHGEF28 (Rho guanine nucleotide exchange factor 28)
- SRPK3 (SRSF protein kinase 3)

Gene list: PMC9666480-Table 1.xlsx-P73-Unnamed 1 TP73
Study: PMC9666480
